Organism: Mus musculus
Source: Mouse Genome Informatics, Mammalian Phenotype annotations of single-gene genotypes

Genes whose perturbation gives this phenotype (78):
- Abca12 (ATP-binding cassette, sub-family A member 12): Abca12<tm1Shzu>/Abca12<tm1Shzu> PMID:18632686
- Adam17 (a disintegrin and metallopeptidase domain 17): Adam17<tm1Imx>/Adam17<tm1Imx> PMID:20976179
- Ank1 (ankyrin 1, erythroid): Ank1<M1Wlst>/Ank1<M1Wlst> PMID:21193012
- Asap1 (ArfGAP with SH3 domain, ankyrin repeat and PH domain1): Asap1<Gt(RRS873)Byg>/Asap1<Gt(RRS873)Byg> PMID:31246957
- Atmin (ATM interactor): Atmin<tm1.1Jhh>/Atmin<tm1.1Jhh> PMID:20975950
- Atxn2l (ataxin 2-like): Atxn2l<em1Aub>/Atxn2l<em1Aub> PMID:32698485
- Brca2 (breast cancer 2, early onset): Brca2<tm1Cbl>/Brca2<tm1Cbl> PMID:9398843
- C3 (complement component 3): C3<tm1Crr>/C3<tm1Crr> PMID:19205046
- Cbfa2t2 (CBFA2/RUNX1 translocation partner 2): Cbfa2t2<tm1Swh>/Cbfa2t2<tm1Swh> PMID:16227606
- Ccdc8 (coiled-coil domain containing 8): Ccdc8<tm1.2Yxi>/Ccdc8<tm1.2Yxi> PMID:31343991
- Cited1 (Cbp/p300-interacting transactivator with Glu/Asp-rich carboxy-terminal domain 1): Cited1<tm1Dunw>/Y PMID:14673158; Cited1<tm1Dunw>/Cited1<tm1Dunw> PMID:14673158; Cited1<tm1Dunw>/Cited1<+> PMID:14673158
- Cpap (centrosome assembly and centriole elongation protein): Cpap<tm1a(EUCOMM)Wtsi>/Cpap<tm1a(EUCOMM)Wtsi> PMID:23166506
- Csnk1d (casein kinase 1, delta): Csnk1d<Gt(TEA020)Byg>/Csnk1d<Gt(TEA020)Byg> PMID:15800623; Csnk1d<tm1.1Drw>/Csnk1d<tm1.1Drw> PMID:19414593
- Dgat2 (diacylglycerol O-acyltransferase 2): Dgat2<tm1Far>/Dgat2<tm1Far> PMID:14668353
- Dnm3os (dynamin 3, opposite strand): Dnm3os<tm1Tkk>/Dnm3os<tm1Tkk> PMID:18985749
- Dph1 (diphthamide biosynthesis 1): Dph1<tm1Bhr>/Dph1<tm1Bhr> PMID:14744934; Dph1<tm1Bhr>/Dph1<tm2Bhr> PMID:14744934; Dph1<tm2Bhr>/Dph1<tm2Bhr> PMID:14744934
- E2f3 (E2F transcription factor 3): E2f3<tm1Lees>/E2f3<tm1Lees> PMID:11909960
- Ehmt1 (euchromatic histone methyltransferase 1): Ehmt1<tm1Bzhu>/Ehmt1<tm1Bzhu> PMID:25637356
- Elovl1 (ELOVL fatty acid elongase 1): Elovl1<tm1.1Akih>/Elovl1<tm1.1Akih> PMID:23689133
- Elovl4 (ELOVL fatty acid elongase 4): Elovl4<tm1Kzh>/Elovl4<tm1Kzh> PMID:17254625
- Emb (embigin): Emb<tm1Heij>/Emb<tm1Heij> PMID:38318368
- Fgf9 (fibroblast growth factor 9): Fgf9<tm1Dor>/Fgf9<tm1Dor> PMID:11493531
- Fos (Fos proto-oncogene, AP-1 transcription factor subunit): Fos<tm1Pa>/Fos<tm1Pa> PMID:11039731
- Foxj1 (forkhead box J1): Foxj1<tm1Bph>/Foxj1<tm1Bph> PMID:9739041
- Fst (follistatin): Fst<tm1Zuk>/Fst<tm1Zuk> PMID:7885475
- Gcn1 (GCN1 activator of EIF2AK4): Gcn1<em2Itohk>/Gcn1<em2Itohk> PMID:32324833
- Ghr (growth hormone receptor): Ghr<tm1Jjk>/Ghr<tm1Jjk> PMID:10342852
- Gjb5 (gap junction protein, beta 5): Gjb5<tm1Kwi>/Gjb5<tm1Kwi> PMID:17961533
- Glg1 (golgi apparatus protein 1): Glg1<Gt(KST005)Byg>/Glg1<Gt(KST005)Byg> PMID:20023171
- Gpc6 (glypican 6): Gpc6<tm1Lex>/Gpc6<tm1Lex> PMID:28696225
- Hells (helicase, lymphoid specific): Hells<tm1Rarc>/Hells<tm1Rarc> PMID:15105378
- Hgf (hepatocyte growth factor): Hgf<tm1Cbm>/Hgf<tm1Cbm> PMID:7854452
- Igf2 (insulin-like growth factor 2): Igf2<tm1Wrk>/Igf2<+> PMID:15150410
- Igf2bp1 (insulin-like growth factor 2 mRNA binding protein 1): Igf2bp1<Gt(OST33739)Lex>/Igf2bp1<Gt(OST33739)Lex> PMID:15121863
- Igf2r (insulin-like growth factor 2 receptor): Igf2r<tm2Wag>/Igf2r<+> PMID:11311167
- Inf2 (inverted formin, FH2 and WH2 domain containing): Inf2<tm1.1(KOMP)Vlcg>/Inf2<tm1.1(KOMP)Vlcg> PMID:29309034
- Irs1 (insulin receptor substrate 1): Irs1<tm1Tka>/Irs1<tm1Tka> PMID:7969452
- Kdm6b (KDM1 lysine (K)-specific demethylase 6B): Kdm6b<tm1.1Cdcn>/Kdm6b<tm1.1Cdcn> PMID:25587042
- Lgr4 (leucine-rich repeat-containing G protein-coupled receptor 4): Lgr4<tm1.2Knis>/Lgr4<tm1.2Knis> PMID:16785743
- Lin28a (lin-28 homolog A): Lin28a<tm1.1Gqda>/Lin28a<tm1.1Gqda> PMID:23666760
- Llgl2 (LLGL2 scribble cell polarity complex component): Llgl2<Gt(XS0846)Wtsi>/Llgl2<Gt(XS0846)Wtsi> PMID:21606200
- Mapk6 (mitogen-activated protein kinase 6): Mapk6<tm1Melo>/Mapk6<tm1Melo> PMID:19805361
- Meg3 (maternally expressed 3): Meg3<tm1Itl>/Meg3<+> PMID:20610486
- Mest (mesoderm specific transcript): Mest<tm1Masu>/Mest<+> PMID:9771709
- Mir92-1 (microRNA 92-1): Mir92-1<tm1.1Sdim>/Mir92-1<tm1.1Sdim> PMID:24979655
- Mymx (myomixer, myoblast fusion factor): Mymx<em1Shcs>/Mymx<em1Shcs> PMID:28569755
- Nabp2 (nucleic acid binding protein 2): Nabp2<tm1.2Kkha>/Nabp2<tm1.2Kkha> PMID:23408915
- Nedd4 (neural precursor cell expressed, developmentally down-regulated 4): Nedd4<Gt(XA209)Byg>/Nedd4<Gt(XA209)Byg> PMID:18812566; Nedd4<Gt(XA209)Byg>/Nedd4<+> PMID:18812566
- Nipbl (NIPBL cohesin loading factor): Nipbl<Gt(RRS564)Byg>/Nipbl<+> PMID:19763162; Nipbl<tm1.2Hpt>/Nipbl<+> PMID:24700590
- Nkx2-1 (NK2 homeobox 1): Nkx2-1<tm1Shk>/Nkx2-1<tm1Shk> PMID:8557195
- Nmnat2 (nicotinamide nucleotide adenylyltransferase 2): Nmnat2<Tn(sb-Tyr)2172.P9KK4BOve>/Nmnat2<Tn(sb-Tyr)2172.P9KK4BOve> PMID:23082226
- Nosip (nitric oxide synthase interacting protein): Nosip<Gt(OST138992)Lex>/Nosip<Gt(OST138992)Lex> PMID:25546391
- Oga (O-GlcNAcase): Oga<Gt(YTC085)Byg>/Oga<Gt(YTC085)Byg> PMID:22314054
- Ola1 (Obg-like ATPase 1): Ola1<Gt(OST312288)Lex>/Ola1<Gt(OST312288)Lex> PMID:27481995
- Phlda2 (pleckstrin homology like domain, family A, member 2): Phlda2<tm2Bty>/Phlda2<tm2Bty> PMID:12032310
- Plagl1 (pleiomorphic adenoma gene-like 1): Plagl1<tm1Jour>/Plagl1<+> PMID:17084362
- Plk2 (polo like kinase 2): Plk2<tm1Rle>/Plk2<tm1Rle> PMID:12972611
- Plod2 (procollagen lysine, 2-oxoglutarate 5-dioxygenase 2): Plod2<tm1.1Krako>/Plod2<tm1.1Krako> PMID:39088537
- Pole4 (polymerase (DNA-directed), epsilon 4 (p12 subunit)): Pole4<tm1(KOMP)Vlcg>/Pole4<tm1(KOMP)Vlcg> PMID:29754823
- Pon3 (paraoxonase 3): Pon3<tm1Tigm>/Pon3<+> PMID:21952037
- Pptc7 (PTC7 protein phosphatase homolog): Pptc7<em1Pagd>/Pptc7<em1Pagd> PMID:31324765; Pptc7<em2Pagd>/Pptc7<em2Pagd> PMID:31324765
- Ptp4a2 (protein tyrosine phosphatase 4a2): Ptp4a2<Gt(AQ0673)Wtsi>/Ptp4a2<Gt(AQ0673)Wtsi> PMID:22791713
- Raf1 (Raf1 proto-oncogene, serine/threonine kinase): Raf1<tm1Zim>/Raf1<tm1Zim> PMID:9767153
- Rgcc (regulator of cell cycle): Rgcc<tm1(KOMP)Wtsi>/Rgcc<tm1(KOMP)Wtsi> PMID:23695833
- Sin3b (transcriptional regulator, SIN3B (yeast)): Sin3b<tm1.2Rdp>/Sin3b<tm1.2Rdp> PMID:18332431
- Slc17a6 (solute carrier family 17 (sodium-dependent inorganic phosphate cotransporter), member 6): Slc17a6<tm1.1Kldr>/Slc17a6<tm1.1Kldr> PMID:17122055
- Slc43a2 (solute carrier family 43, member 2): Slc43a2<Gt(258C1)Cmhd>/Slc43a2<Gt(258C1)Cmhd> PMID:25480797
- Slc52a3 (solute carrier protein family 52, member 3): Slc52a3<tm2a(KOMP)Wtsi>/Slc52a3<tm2a(KOMP)Wtsi> PMID:27272163
- Ssr3 (signal sequence receptor, gamma): Ssr3<tm1Ryn>/Ssr3<tm1Ryn> PMID:21246656
- Stac3 (SH3 and cysteine rich domain 3): Stac3<tm1a(KOMP)Wtsi>/Stac3<tm1a(KOMP)Wtsi> PMID:23626854
- Synb (syncytin b): Synb<tm1.2Ics>/Synb<tm1.2Ics> PMID:22032925
- Tex19.1 (testis expressed gene 19.1): Tex19.1<tm1.2Ics>/Tex19.1<tm1.2Ics> PMID:23674551
- Thoc2 (THO complex 2): Thoc2<em1Gecz>/Y PMID:38331934
- Tnip1 (TNFAIP3 interacting protein 1): Tnip1<tm1.1Ama>/Tnip1<tm1.1Ama> PMID:19060883
- Trip11 (thyroid hormone receptor interactor 11): Trip11<Gt(AJ0490)Wtsi>/Trip11<Gt(AJ0490)Wtsi> PMID:19112494
- Trpm6 (transient receptor potential cation channel, subfamily M, member 6): Trpm6<tm1.1Rws>/Trpm6<tm1.1Rws> PMID:19692351
- Wbp11 (WW domain binding protein 11): Wbp11<em1Gcha>/Wbp11<+> PMID:33276377
- Wdfy3 (WD repeat and FYVE domain containing 3): Wdfy3<Tn(pb-Act-RFP)1.1Zhu>/Wdfy3<Tn(pb-Act-RFP)1.1Zhu> PMID:30428088

Phenotype: decreased fetal weight
reduced weight of a fetus compared to controls (sensu Mus: from E14 through birth)
Identifier: MP:0009431
Synonyms: decreased foetal weight; reduced fetal weight; reduced foetal weight
Parent terms: is a decreased fetal size
